# interleukin-21 production (GO:0032625)

Organism: Mus musculus
Source: miEAA, GO Annotations indirect mature

microRNAs (1):
mmu-let-7b-5p
